# positive regulation of autophagy

Organism: Homo sapiens
Source: Gene Ontology annotations
Aspect: biological process
Evidence codes: IBA biological aspect of ancestor; IC inferred by curator; IDA direct assay; IEA electronic annotation; IGI genetic interaction; IMP mutant phenotype; ISS sequence or structural similarity; TAS traceable author statement

Any process that activates, maintains or increases the rate of autophagy. Autophagy is the process in which cells digest parts of their own cytoplasm.

Genes annotated directly (66):
- AMBRA1 (autophagy and beclin 1 regulator 1): involved in, IDA PMID:21358617; IDA PMID:31123703; IMP PMID:32333458; IEA
- ATF6 (activating transcription factor 6): acts upstream of or within, IMP PMID:28747345
- ATG13 (autophagy related 13): involved in, IDA PMID:29487085; IEA
- ATG2A (autophagy related 2A): involved in, IMP PMID:32483132
- BAD (BCL2 associated agonist of cell death): involved in, TAS (has input BCL2; has input BCL2L1) PMID:18309324
- BECN1 (beclin 1): involved in, IDA PMID:21358617; IEA
- BNIP3 (BCL2 interacting protein 3): involved in, TAS PMID:18309324
- CCNY (cyclin Y): involved in, IDA PMID:32098961
- CDK16 (cyclin dependent kinase 16): involved in, IDA PMID:32098961
- DAPK1 (death associated protein kinase 1): involved in, IMP (part of cellular response to hydroperoxide) PMID:22095288
- DCN (decorin): involved in, IDA PMID:23798385
- DEPDC5 (DEP domain containing 5, GATOR1 subcomplex subunit): involved in, IBA
- DEPTOR (DEP domain containing MTOR interacting protein): involved in, IDA PMID:22017875; IDA PMID:22017876; IDA PMID:22017877
- DHRSX (dehydrogenase/reductase X-linked): involved in, IMP PMID:25076851; IBA
- ENDOG (endonuclease G): involved in, IMP PMID:33473107; IEA
- FLCN (folliculin): involved in, IDA PMID:25126726; IMP PMID:25126726
- FOXO1 (forkhead box O1): involved in, IMP PMID:20543840
- GSK3A (glycogen synthase kinase 3 alpha): involved in, ISS; IBA; IEA
- GSK3B (glycogen synthase kinase 3 beta): involved in, ISS; IBA; IEA
- HMGB1 (high mobility group box 1): involved in, IMP PMID:20819940; IEA
- HPSE (heparanase): involved in, IDA PMID:26249176
- IFNB1 (interferon beta 1): involved in, ISS
- IFNG (interferon gamma): involved in, IDA PMID:23629966; IDA PMID:26347139
- IRGM (immunity related GTPase M): involved in, IMP (occurs in macrophage; part of defense response to bacterium) PMID:16888103; IMP (happens during response to starvation) PMID:25891078; IMP (part of cellular response to virus) PMID:28389568; IDA PMID:29420192
- IRGQ (immunity related GTPase Q): involved in, IDA PMID:39481378
- KAT5 (lysine acetyltransferase 5): involved in, IDA PMID:30704899; IEA
- LRRK2 (leucine rich repeat kinase 2): involved in, IMP PMID:22012985; ISS; IBA; IEA
- MEFV (MEFV innate immunity regulator, pyrin): involved in, IDA PMID:26347139
- MID2 (midline 2): involved in, IMP PMID:26347139
- MTDH (metadherin): involved in, IDA PMID:21127263
- NPRL3 (NPR3 like, GATOR1 complex subunit): involved in, IBA
- OPTN (optineurin): involved in, IDA PMID:21617041
- ORMDL3 (ORMDL sphingolipid biosynthesis regulator 3): acts upstream of or within, IDA PMID:28747345; IMP PMID:28747345
- PIK3C2A (phosphatidylinositol-4-phosphate 3-kinase catalytic subunit type 2 alpha): involved in, IMP PMID:28910396
- PIK3CB (phosphatidylinositol-4,5-bisphosphate 3-kinase catalytic subunit beta): involved in, TAS PMID:21321382
- PLEKHF1 (pleckstrin homology and FYVE domain containing 1): involved in, IDA PMID:22115783; IBA
- PLK2 (polo like kinase 2): involved in, IDA PMID:23983262; IEA
- PRKAA1 (protein kinase AMP-activated catalytic subunit alpha 1): involved in, IDA PMID:22012985; IDA PMID:25891078; IMP PMID:26103054; ISS; 2 more
- PRKAA2 (protein kinase AMP-activated catalytic subunit alpha 2): involved in, ISS; IBA; IEA
- PRKD1 (protein kinase D1): involved in, IMP (part of cellular response to hydroperoxide; part of cellular response to amino acid starvation) PMID:22095288
- RAB37 (RAB37, member RAS oncogene family): involved in, IMP PMID:38536817; ISS
- RNF152 (ring finger protein 152): involved in, IMP PMID:25936802; IEA; IBA
- ROCK1 (Rho associated coiled-coil containing protein kinase 1): involved in, IGI with BECN1 PMID:27853422
- RPGR (retinitis pigmentosa GTPase regulator): involved in, ISS
- SETD2 (SET domain containing 2, histone lysine methyltransferase): involved in, IDA PMID:36359729
- SH3BP4 (SH3 domain binding protein 4): involved in, IMP PMID:22575674
- SH3GLB1 (SH3 domain containing GRB2 like, endophilin B1): involved in, IMP PMID:17891140; IEA
- SQSTM1 (sequestosome 1): involved in, IDA PMID:28871090
- STK11 (serine/threonine kinase 11): involved in, IMP (part of cellular response to nitrosative stress) PMID:23878245
- SVIP (small VCP interacting protein): involved in, IMP PMID:21909394; IBA
- TBK1 (TANK binding kinase 1): involved in, IDA PMID:28871090
- TFEB (transcription factor EB): involved in, IDA PMID:21617040; IDA PMID:22576015; IMP PMID:23434374; IBA
- TICAM1 (TIR domain containing adaptor molecule 1): involved in, ISS (occurs in macrophage; part of cellular response to lipopolysaccharide); IEA
- TMEM59 (transmembrane protein 59): involved in, IMP PMID:23376921; IBA
- TP53INP1 (tumor protein p53 inducible nuclear protein 1): involved in, IMP PMID:22421968; IMP PMID:22470510
- TPCN1 (two pore segment channel 1): involved in, IDA PMID:22012985
- TRIM21 (tripartite motif containing 21): involved in, IMP PMID:26347139; IBA
- TRIM22 (tripartite motif containing 22): involved in, IMP PMID:26347139; IBA
- TRIM23 (tripartite motif containing 23): involved in, IDA PMID:28871090
- TRIM32 (tripartite motif containing 32): involved in, IDA PMID:31123703; IBA
- TRIM65 (tripartite motif containing 65): involved in, IMP PMID:26347139; IBA
- TRIM8 (tripartite motif containing 8): involved in, IMP PMID:26347139
- ULK1 (unc-51 like autophagy activating kinase 1): involved in, IDA PMID:25126726; IDA PMID:29487085; IDA PMID:35670107; ISS
- USP20 (ubiquitin specific peptidase 20): involved in, IDA PMID:29487085
- XBP1 (X-box binding protein 1): involved in, IDA PMID:23184933
- ZC3H12A (zinc finger CCCH-type containing 12A): involved in, IDA PMID:22739135; IEA

Genes annotated directly: involved in, IEA (11):
- ATG101 (autophagy related 101)
- ATG16L1 (autophagy related 16 like 1)
- ATG5 (autophagy related 5)
- ELAVL1 (ELAV like RNA binding protein 1)
- HMGB1P1 (high mobility group box 1 pseudogene 1)
- MAP2K1 (mitogen-activated protein kinase kinase 1)
- MAP3K7 (mitogen-activated protein kinase kinase kinase 7)
- NOD1 (nucleotide binding oligomerization domain containing 1)
- PLK3 (polo like kinase 3)
- RB1CC1 (RB1 inducible coiled-coil 1)
- TLR9 (toll like receptor 9)

Genes annotated directly: involved in, ISS; IEA (5):
PIM2, UFL1, SLC35D3, FOXO3, UBR4

Complexes and other annotated entities (3):
- Amyloid-beta protein 42 oligomeric complex: involved in, IC (occurs in microglial cell; part of microglial cell activation; has input BECN1; occurs in microglial cell; happens during late adult stage) PMID:28912710
- Cyclin Y-CDK16 complex: involved in, IDA PMID:32098961
- Heparanase complex: involved in, IDA PMID:26249176

Further genes annotated to more specific terms (76):
ADRB2, ATM, ATP5IF1, BAG3, BNIP3L, C9orf72, CALCOCO2, CAMKK2, CDC37, CDK5RAP3, CERS1, CHEK2, CSNK2A1, DDRGK1, DELE1, EIF2AK1, ELAPOR1, EPM2A, FBXO7, FYCO1, GNAI3, GPSM1, HDAC6, HK2, HSPB8,
HTT, HUWE1, IKBKG, IL4, KDR, LACRT, LRSAM1, MOAP1, MUL1, NOD2, PARK7, PINK1, PIP4K2A, PIP4K2B, PIP4K2C, PRKN, RAB3GAP1, RAB3GAP2, RALB, RNF31, RUFY4, SCOC, SESN1, SESN2, SESN3,
SIRT1, SLC25A4, SLC25A5, SMCR8, SNX18, SNX30, SNX4, SNX7, SPTLC1, SPTLC2, STING1, STUB1, TOM1, TOMM7, TRIM13, TSC2, UBE2A, USP33, UVRAG, VDAC1, VPS13D, WAC, WDR24, WDR45, WIPI1,
ZDHHC19

Identifier: GO:0010508
Parent terms: is a positive regulation of catabolic process; is a regulation of autophagy
Regulates: positively regulates autophagy
Child terms with annotated genes: positive regulation of macroautophagy (88); positive regulation of autophagy of mitochondrion (26); positive regulation of chaperone-mediated autophagy (1)
